Paroxysmal Tachycardia
Homo sapiens, Rat Genome Database disease ontology annotations

Abnormally rapid heartbeats with sudden onset and cessation.

Identifier: DOID:9004669
Synonyms: Paroxysmal Reciprocal Tachycardia; paroxysmal reciprocal tachycardias; paroxysmal tachycardias
Parent terms: is a Tachycardia
Evidence codes: IAGP association of genotype and phenotype

Genes annotated directly (1):
- MYH7 (myosin heavy chain 7): IAGP from ClinVar PMID:11196015
